pheochromocytoma/paraganglioma syndrome 2
Xenopus laevis, Alliance of Genome Resources disease annotations

A paraganglioma characterized by the development of neuroendocrine tumors, usually in adulthood that has material_basis_in heterozygous mutation in the SDHAF2 gene.

Identifier: DOID:0061217
Synonyms: familial glomus tumors 2; Paragangliomas 2; PGL2; PPGL2
Parent terms: is a Hereditary Paraganglioma-Pheochromocytoma Syndromes
Evidence codes: IEA electronic annotation

Associated genes (2):
- sdhaf2.L (succinate dehydrogenase complex assembly factor 2 L homeolog): implicated via orthology, IEA based on SDHAF2 (Hsa)
- sdhaf2.S (succinate dehydrogenase complex assembly factor 2 S homeolog): implicated via orthology, IEA based on SDHAF2 (Hsa)
